Organism: Homo sapiens
Source: miEAA, NPInter mature

microRNAs (2):
hsa-miR-154-3p, hsa-miR-487a-3p

microRNA set: NONHSAG026394
